# KLF1 (KLF transcription factor 1) (part 4 of 4)

Organism: Homo sapiens
Source: TFLink, small- and large-scale evidence

Targets, continued:
ABCB10, SNIP1, ADAM28, RPL31, WRAP73, TRIM44, TTC39A, RACK1, CDT1, HEG1, GTF2A1, DIP2A, MORC3, IL4I1, SURF6, RAD21L1, TRIM56, KLHL36, UCHL3, TNIK, MUC3A, L3MBTL4, NUP37, BPNT1, HDLBP,
TEX22, KAT2B, GJC2, TRIM3, ARHGAP11B, RRAGB, SRSF5, TEX261, BCAP29, TOE1, S100A1, TOP3B, ZNF425, SLC8A2, SUPT5H, CRHR1, EVI5L, CALCOCO2, C3orf49, TWF2, SNRPB, INPP5D, SRMS, AMOTL1, DNAJC28,
FZD5, SV2A, KCNC3, SRCAP, ABL1, CRAMP1, CCZ1, PCMTD2, GTF2F2, AGBL5, KEAP1, SETD6, GKAP1, SLC25A23, ST3GAL4, ITSN2, ALKBH6, ZNF573, DAO, CRELD1, BICDL1, GULP1, RSPH3, PCED1B, VAMP7,
SLC49A4, TUSC3, MRPL33, SCRIB, EGLN3, TMA16, MEPCE, ZNF805, USPL1, RUSF1, PSMG3, ATP2C1, NUP205, CLASP2, ADAM15, TSPAN14, TIMM21, NUP93, PPP2CA, C17orf67, KCNS2, C8G, SEC24B, IARS2, NOP9,
AKAP8L, IL20, RNF130, CAV1, TOP2B, AFG2B, SCAMP4, NRN1L, PRPSAP2, PARPBP, TFR2, EID2, AMOTL2, NRBP1, PGD, SLC16A1, POLM, GMEB2, TSC2, SGTB, PCID2, UBXN2A, LCN2, FLOT1, SIKE1,
SUN2, OIP5, IL6ST, SCGB1D2, CCDC28A-AS1, ETV3, TESK2, PCNA, ZSWIM6, ZNF764, KCTD18, ERF, MTMR3, AKAP17A, ZNF282, HNRNPH1, MORF4L1, COQ8A, COL6A2, CAPG, ARID2, CSNK1E, C1orf50, PTCD1, KCTD3,
KLF3, CXCL2, PYY, LRRC8C, ENKUR, SLC25A45, DDX24, RXYLT1, MTARC2, NSD1, KHSRP, KLHL29, TBC1D9B, SIRT7, ZDHHC17, SMIM14, AP3S2, SMCR8, FGF9, CRYBG3, ABCC8, PRPH, C1D, LRRD1, RBPMS,
TAC4, LDLRAD4, DRG2, VAT1, RRP1, POGLUT3, CCDC33, CEP170B, INPP5A, ALDH1A2, MINDY1, DTX4, DMKN, SYK, CBARP, CLDN23, PDE5A, ARHGEF12, WDR26, LRP2, GARNL3, CCS, DNAAF2, UPRT, FIZ1,
C14orf119, OGG1, SYNGR1, CELSR1, CNIH1, GRID1, QSOX2, ASH2L, ELP2, PUM2, PAQR3, OGT, SMIM13, PAX9, WDR83OS, KLHL42, NCBP3, RFK, ZNF592, ACSL6, RET, ANKRD27, ZNF555, CD70, PGS1,
MYCL, NACA, MRPL32, TRERF1, BUD31, CLOCK, SERINC1, XKR7, PLEKHB2, PHYHIP, BICDL2, SIPA1L1, JMJD7, MTR, UFM1, DOCK5, DNLZ, VPS26A, FGFR1OP2, CLEC12B, DNAJC9, HSD17B12, CARD8, ZNF597, FAM107B,
MON1B, ATP6V1C1, ZNF182, ZSCAN21, SREBF2, USP53, TTC12, LTBP3, UQCRQ, DAPK2, RELL1, IL17D, EVI5, ANO2, PKP1, ATP5F1E, GTF3C6, TRANK1, SRGAP3, FAM53B, MTHFD2L, MED12L, FANCM, CSRP1, ZSCAN23,
POU4F2, PTPN6, ETV2, PXT1, ANKRD17, THYN1, DENND2D, SPTBN5, C8orf76, HOGA1, IL7, CCNB1, ZFP14, C2orf76, CKAP5, LRRC25, WDR93, MARCKSL1, RPS6KA2, EDEM1, TMEM134, ALG1L1P, FCHO2, LIAS, TUBA4A,
GNMT, IL12B, U2SURP, C8orf33, CROCC2, EGR1, MDP1, ZFAND1, HAGHL, DAND5, ARHGAP22, MED11, ATP5F1A, ARF1, CDS1, LIG1, ISYNA1, VWA1, CNOT7, STRN4, IRF7, MTIF2, FHAD1, CDON, DOCK7,
SLC19A2, THAP1, APPL2, SMG8, PTGS2, METRNL, NUDT16L1, NECAB2, LRRC59, PTER, ZC3H13, HCN2, MX1, ACADL, NECAP2, ASB3, GOT2, RPS4Y1, AACS, C2CD3, ZFP82, C11orf98, SC5D, ERAP1, PRKAG1,
ZNF276, KIF20A, MARK2, WHR1, TRRAP, FBXO11, CAPN1, SPOUT1, ARIH1, RAB31, SLCO4A1, IFT70B, ANXA9, TRAPPC2L, GART, MRPS28, TMEM94, MIIP, WNK1, CCDC191, DCAF16, N4BP2L1, NUP43, EPB41L1, TMEM214,
EIF3F, CD68, PRMT2, DOK1, TMA7, RGL2, ISG20L2, RNPS1, MARS1, RNF146, ADGRE2, PLD2, TP53BP2, GID8, JOSD1, HMGXB3, FAM168A, VPS54, PRKCE, IMPA1, RXRA, SRP54, ZSCAN32, COPZ1, UBAP1,
ARPP19, SNRPD2, DSC2, ROCK1, METTL6, SLC68A1, DHH, GON7, SOCS5, KDM3A, OGFRL1, APC, ENTR1, ABHD15, LTO1, GALNT12, SLC7A7, COX7A2L, TTC19, SNAPC4, MAST4, BLTP3B, AHCY, MRPS18A, GSDME,
BCAT2, PARP6, SLC25A53, OTULIN, TEX52, AP3B2, TTLL4, BAG4, ZBTB7C, ECE2, AEBP2, PCLAF, ATP5PD, A1BG, KANSL2, NKIRAS2, ZMPSTE24, CNPY3, SRSF7, NCAPG2, KRT15, ATXN7L1, ACTR10, CCDC8, RGS20,
SLC5A2, POC1B-GALNT4, CARMIL1, CEP89, MOB2, BRD10, PRR11, NDUFB3, SFSWAP, ANKRD2, PUSL1, AK7, ANKRD34A, TNFRSF6B, JUP, CPTP, ZNF250, RAB5B, KCNA5, PBX4, PEPD, ZNF554, NRROS, TIPE3, ZFAND5,
MYPOP, GID4, ARRDC3, PPIE, GNL2, MEAF6, CALML4, ZNF229, CLCN6, RPS20, VPS39, WFIKKN1, SEC14L2, IKZF4, RNF115, TMSB10, DCPS, IL19, GPATCH2L, ABHD5, PNO1, RPUSD1, TANGO2, CCDC30, SLC35F2,
PEX19, CRIPT, TMEM132E, LOX, MPV17, SLC9A1, PALD1, SHC4, TBC1D24, TMEM175, ZSCAN22, CEP131, PHOSPHO1, TTC21A, RRAGA, CENPL, TFAP4, ITPKC, HECTD4, CCDC126, ECHDC3, KRTAP10-6, DNAJC25, FAM25G, BPHL,
PRDX1, RMDN1, STK11IP, RBM8A, LINGO1, EPHA7, EMC2, AFG2A, MED24, GINM1, DDI2, MAPKAPK5, ING1, CKAP2L, MAN1A1, CRTC2, MAN2C1, PPIF, CWC15, EXT2, ART4, STXBP4, TDG, SHANK1, MYEOV,
COL4A4, IGLV1-44, AP1M1, ADPRM, PPP6R1, SLC6A6, TIGD7, PDK1, C1orf159, SAP18, AFG3L2, PCNT, ISLR2, PDPR, EIF4EBP3, PPP2R5B, ZNF790, KIFC3, BCS1L, NUMB, USF3, CLEC10A, SOBP, RAB5A, UBE2K,
DUSP6, CAPN14, AGPAT4, RNASEH2A, HTRA2, SNX24, AUTS2, CASK, THBD, MMP23B, B9D1, EFNA3, HEATR5B, RAB6B, STXBP1, CADPS2, ZNF334, TMEM204, RETREG1, SERPINE1, PPFIA3, SRP68, PTH, YWHAQ, TGFBR1,
C1orf87, KRTCAP2, SAMD3, RPS19, FOXJ1, PHTF2, DUS1L, ZBED4, VPS33A, BICD2, H2AC6, FBXL16, LINS1, FYN, FRY, SNAP47, ATAT1, MRPS16, NGRN, HINT3, CDC25C, PDGFRA, COL13A1, KRT17, SVOP,
FRAT1, EIF2D, SAC3D1, RBM25, THAP2, NTMT1, ZNF408, HMGCL, SVIP, ZBTB26, INTU, CRIP3, POLG, COL11A2, TUBB, CDC20, ACTR3B, ERMARD, ARSK, PHLDA1, VRK2, ESR2, RBM7, THAP8, TACO1,
NUDT13, ZFP91-CNTF, EBNA1BP2, NPAS1, APMAP, SFRP5, DRC4, MMP2, SNX11, CTR9, CFAP68, UBTD2, ZNF35, C2CD5, EHMT1, LNP1, ZMYM3, CD300C, RP2, LYNX1, PMEL, SLC16A7, C1orf105, SPSB3, GLIPR2,
CYP4F3, TMEM234, PLGRKT, DDX59, ZNF865, GMPR2, PRMT3, KATNA1, ZBTB21, PLSCR4, GOSR1, OXER1, AP4S1, NCR3LG1, NFE2L1, TMUB2, SHROOM1, PGPEP1, GNG5, RABEPK, GPRC5A, SHB, ESRP2, DECR1, SCMH1,
RRP12, TEX14, AATF, ZNF780A, EGR4, CHLSN, SLC24A1, BLM, SARS1, CDC34, FBXO36, GHDC, NUTM1, PLIN3, NELFA, SMPD2, SF3B3, NME6, RTL10, PNKD, HSPBP1, PMP22, MORN2, MOGS, SRPK3,
HK1, DOC2A, TNNC1, CFAP97D2, SP1, REXO2, WASHC2A, DRC9, SLC25A42, FLVCR1, EVPLL, SLX9, TRO, FAM162B, SCN1B, ZNF321P, KIF26A, PPP6R2, XRCC5, PGRMC2, ZSWIM4, REEP6, RXRB, ARL4D, EFR3A,
TMEM164, GADD45B, TBL1XR1, SOD1, NPTX1, ART1, EMP3, ABHD13, PARP16, WASHC3, SHARPIN, EEF1AKMT1, TSPAN16, FTO, MLYCD, SYBU, CCND2, AMDHD1, ARL11, CDS2, FGF22, ENHO, TTF2, SLC4A11, PPP2R2C,
AXIN2, SLC25A38, MRPL47, DNASE1L1, ANKRD36, USP4, PHTF1, PDE8B, CTSD, ZSCAN9, MTHFD2, C1GALT1C1L, SYT12, TMEM74B, EPHA3, CCPG1, CD2BP2, KLHDC4, FAM13A, DNAAF9, NTPCR, SDE2, CMC1, RNF166, HECTD3,
RNF19A, LRRC1, RHEBL1, NXNL2, RFTN1, FADS1, SPATA24, PKNOX1, ARID4B, TAF9B, ITPRIPL2, SLC66A2, PDAP1, GPX2, ULK4, KLHDC3, VRK3, PLAA, PGGT1B, SUMF2, LRCH1, KLHL12, SLC35E2B, ZDHHC14, DEPTOR,
SRGAP1, BUB1B, RARS2, ATP2B1, CNEP1R1, KLC2, RAB3IP, TRDV3, NEO1, CDKN2B, GAS7, MMP25, SLAIN1, ZNF793, SFTA2, AK4, STRC, BARD1, STMN3, OTUD7B, VGLL4, LEMD3, RSRP1, EEF2KMT, TENT5B,
KIF3C, KCNA4, ITGA9, SLC17A3, ZNF44, ZNF471, AAK1, XPC, GALNT6, GLOD4, TMBIM6, FRMPD1, HGS, KMT2D, CABYR, ZNF74, WDR38, COXFA4L2, ADNP2, ZNF699, CHST13, KIFBP, ZNF770, CHML, DOLK,
ERLIN1, SIL1, DNAJC24, RALGPS1, BSG, FGFBP2, SDC4, TLE5, EP300, HPCAL1, COPA, TKT, MTLN, UTS2B, FOLR1, PRAME, PHLDA3, GNG10, SLC35A4, STAT6, PLPPR2, SUGT1, GOLGA8B, TNFRSF10A, ARRB2,
ORC2, RAD54B, CAPZA1, SULT1C4, ABCG4, DNAJC16, CDC14B, RPL41, MBD2, LRRC47, DYNC2H1, NFE2, ZMIZ1, RGS9BP, FNDC8, ISOC2, SLC25A5, GYG1, C15orf62, KCNC4, RNASET2, PCDH10, TMEM40, MAP4K3, ZFP64,
MAP2K5, CPD, CTSE, CEBPA, CIITA, BMP2K, BCAS3, LIMS1, CBFB, DCBLD2, THTPA, FOXH1, DOP1B, ZBTB39, METTL5, POLG2, TGFBRAP1, NFATC4, ACOT8, C2CD2, EMD, ZNFX1, PRDX4, NAF1, PDLIM1,
SPTAN1, MPLKIP, EMX2, HELQ, FBXO42, TRNT1, MAPK8, PCSK4, IMP4, CHST11, PSMB6, TOP1MT, B3GNT4, SPATA18, ECEL1, IGLC1, STK24, ADSS2, WDR53, CELF6, BECN1, DNAH14, AP1S2, C4orf46, DERL2,
BAZ2B, PCDHGA11, METTL3, MGAT1, POGZ, RAB29, CDK5, NPRL3, RABGGTB, TMBIM4, RAET1L, WDR62, ZNF285, SLC27A5, TRPA1, BBS10, PRRT2, MACROD1, NXT2, DOCK4, GGPS1, GPR17, NIBAN3, CTSW, KIAA1328,
DOCK8, PLEKHG2, IZUMO1, ODF2, CYB5D1, TAFAZZIN, ZNF577, ERP44, LAPTM4A, P3H4, OTUB1, STN1, BTD, RPTOR, ATP8B3, COMMD2, ANAPC10, INAFM2, TOM1L2, NTNG2, PTPRO, MED29, CNTLN, ARF5, CCL27,
SLC26A11, GPHRB, CD33, DHRS1, PLD3, CLIC4, RPN1, NEK10, VTA1, SDK1, ENTREP3, KLRK1, APOM, DLG3, HNRNPU, NSD3, BOK, AP3B1, LDLRAD3, FNDC4, SNTA1, ERCC6L, BMP4, SLC30A1, PDHB,
NIBAN2, OBSL1, PHAF1, SMAD3, YAP1, PHKB, ARF3, ARHGEF15, NPM1, RSU1, CDC42EP4, DMAC2, SEC61B, RMP64, SARDH, PDCD2, PYM1, CEP19, TBPL1, SAR1A, GTPBP8, ATP6V0C, CNTD1, SEC62, PTOV1,
MAP1S, MIMS2, USP39, RNF167, DEPDC4, URGCP-MRPS24, LOC112694756, URB2, N4BP2, ATL1, FBXO44, ARL1, BACH2, AHI1, ARFRP1, POLR3A, RNF138, AHRR, MOGAT2, DUS2, TMEM255B, NRP2, UPK1A, CDKN3, BAZ1B,
SF1, SEPTIN8, C3orf52, COL9A3, WDR87, RTBDN, MICALL1, ZNF830, DOK2, CHKA, CLP1, RRN3, PIPOX, KSR1, S100A4, B3GALT4, RC3H2, AAR2, TATDN2, PPP1CB, NIBAN1, C17orf100, GAPDHS, MTRFR, MCEE,
RPL29, MRPL4, VMAC, GAMT, RSPO1, TJP3, FOXJ3, DEPDC1B, SLC35B1, CEND1, COL12A1, MOSPD1, IL6R, MPP3, SLC36A1, RIC1, ITFG1, SUSD5, AK6, PDE4D, COPG1, TRAF7, PSEN2, CAT, SCAF4,
SH3BP5, CD2AP, BIRC5, TBC1D10C, CBLB, SLC4A8, ADAT2, USP5, ZSWIM7, ECM1, SEC22A, NSUN5, SNRNP200, OTOP2, BLTP1, PTX3, DPH2, CD164, MBD3L1, NAIF1, MTRF1L, IKBKG, ANPEP, NFAT5, SLC17A7,
ZNRF3, TUFM, ING3, GGA2, AFG1L, PDZD2, KIF1C, RPS29, PPP5C, ASIC4, ATF6, ANKZF1, CIP2A, PPP3CA, CCDC85B, SPSB1, COBL, IGLV6-57, GALNT8, NPEPPS, BRF1, FABP3, TMED6, GON4L, GJA3,
POMT2, FAM234B, NUP153, ZNF76, ZFYVE19, THAP6, PCDH9, DNAJC27, TRIM69, MLLT10, RMI2, MOV10L1, RIC8A, CISH, EFTUD2, LSM14B, ZNF440, SP110, ATG9B, RNF185, ZBED1, HSPA13, TAF6L, TTK, RHBDD1,
MOB1B, OLIG1, HADHB, ELFN2, NECAP1, MED4, SRF, GCN1, NDUFAB1, SLC39A14, SP3, VPS29, SPDL1, FAM220A, MPHOSPH10, AQP1, SDHAF4, CCDC107, NDUFA9, PIEZO1, UBTD1, PPCDC, TIGD2, SPINK2, ABCF1,
TNRC6A, TMEM92, RALGAPB, FOXN3, ALCAM, KIAA0825, DENND6B, TRMT2B, STX7, DYM, CPAP, PPP1CA, MCOLN2, AAMDC, SUPT20H, PRKX, ST3GAL1, MUS81, WSB2, AJM1, SS18, SSRP1, TP53I13, ATPSCKMT, ZNF70,
NEK3, STAC, DAG1, PGM2, EARS2, DEF8, SETD1A, ZFAND2A, MKLN1, TMEM52, KANSL1L, ABHD17A, CDCA3, BRSK1, ZNF580, C6orf47, PPP1R37, CHM, RAB11B, TLCD3A, PDGFRB, BCAP31, MTCH1, MLLT1, ZNF761,
C16orf54, EDC3, SLPI, TRAIP, LRRK1, ASF1B, MKRN3, PELO, PIR, NOC3L, TIMELESS, MAP6D1, CAMSAP1, VPS11, TAOK2, NLGN1, TM9SF3, PPIL4, FOXRED1, NDUFAF8, RHOQ, SMCHD1, NPAT, CAPZB, PROM2,
UBA6, CYB561, MGST3, SLCO3A1, APCDD1, LRRC4B, KBTBD2, TTC13, VEPH1, NBPF1, TMEM190, CHPT1, INSL6, TPI1, RPS6KC1, TACC2, PPP1R13B, THAP3, TOPBP1, TIMM29, GK, ICAM2, PAFAH2, MRPS21, ZNF736,
DMWD, GARS1, CYP2E1, ILDR2, SNX4, MCCC1, MRPS9, CREB5, HES2, SQLE, PSAPL1, MXD4, COG3, TRIM24, DRC5, FBN3, ST3GAL5, ZNF296, RWDD2B, ZNF549, CIAO1, MB, APH1A, DNAJC11, FKBP1B,
SYP, MXD3, ZNF394, ABCB8, RREB1, MTG1, USP38, PLCXD1, CACNA2D4, GYS1, SEPTIN11, JPH2, ARFGEF2, STK32B, TDP1, ZNF264, NACAD, KPNB1, IFITM10, ELK4, LSM4, APEH, VPS37D, ISCA2, ANK3,
FBRS, ZDHHC6, KIAA0586, TBCA, RASSF7, BCR, SACK1D, TMTC3, ABCC3, PAMR1, THRB, DGKE, TLE1, FSIP2, MTURN, KLHL23, IMPACT, KLHL21, PAX6, RHBDF2, NLE1, ZNHIT1, WDR37, TM2D1, FNIP2,
NAT14, LNPK, ACAD11, DEPP1, DBR1, KLF5, ECH1, OSGIN2, ZNF585B, TXNDC11, ZNF620, HSBP1, NDUFB11, SAP30, PACRG, IDH1, STRBP, ACBD5, FBXW4, PRKCZ, WNT6, AXDND1, RRAGC, CENPX, CAB39L,
CAAP1, TRIM14, LEO1, ZNF83, GLMN, CCNL2, VPS37A, GPT, PSRC1, TNFRSF1B, SF3A1, PAXIP1, NAGLU, ACTR2, NR4A1, PCF11, AGA, SYVN1, MID1IP1, MTMR2, GSS, CARNMT1, CMBL, TEDC1, CHD1,
SMIM8, STK4, KIAA0319, PTGES, U2AF2, TRIM62, LRP3, KLC1, ZNF197, CNTFR, MRPS7, ZBTB47, CDK5RAP1, RNF212, CD44, TNRC6B, NFS1, RBAK-RBAKDN, SHQ1, FNTB, LDLRAD1, SGK1, OTUD5, ZNF48, FBXW9,
CKLF-CMTM1, H1-4, VPS4B, FYCO1, RNF6, MAFK, SUGP1, B3GAT3, FAHD2A, CEBPB, DYNLT4, RNF216, ZMYM5, CAST, NRXN3, NHLRC4, PTP4A2, TARBP1, TRAP1, TRIM65, LRRC71, LFNG, ARPC1B, RNH1, TRPC1,
IQSEC1, PCK2, GOLGA7, LHFPL2, MOV10, MNT, PLRG1, SELENOH, TIPIN, GAN, ABCD3, CDYL2, CD320, UTP23, PFN1, IZUMO4, CXXC4, PINK1, EPOR, LMAN1L, TCF7L2, ARMCX5, RPL26, POM121C, TNFRSF12A,
TRPC4AP, TINAGL1, AAAS, HPS4, CHD3, MYBPC2, TBP, USP6NL, PARP1, RNASE4, DCDC2B, SREBF1, ERCC4, HCFC1, RABEP2, TIGAR, ZNF622, BAMBI, CLSPN, SLC38A12, APOL2, FBXO38, CSNK2A2, SEPTIN2, NDUFB1,
USP8, STT3A, PCBD2, FAS, IL1RN, TRMT10A, TMEM87B, GIPC1, MTBP, TMEM109, TSEN15, COPS9, UBP1, SUPV3L1, JAG2, DNAJC21, SEC61A2, KATNBL1, SENP5, SLC25A44, SIN3B, KLHDC1, MFAP1, SIRT1, POLE2,
ZC3H7A, LARP1B, ZNF395, SELENOK, TRAF2, EIF3I, NDRG1, SLC35A3, OGDH, CPLX2, STARD3NL, HCFC2, EEF1AKMT4-ECE2, LY6G6D, LSR, PCYOX1L, BRK1, PCNX2, CLTA, NGDN, FBXW11, UBE4B, VPS35, RBM45, COPS5,
STK35, GADD45GIP1, TMEM168, RNF157, CAMK2N1, RINL, VCL, IST1, RCCD1, CXCR4, SH2D4A, N4BP1, CAPN12, PSME3, CCDC43, TULP4, NDFIP1, TMEM258, SORCS2, PEDS1-UBE2V1, SESTD1, RER1, UBXN10, MTHFD1, CCNA1,
GLA, TGFBR3, SAMD11, RRP8, MCOLN3, NFKB1, STK25, HAVCR2, DHRS4L2, ANAPC1, EMC7, PHF7, LRP2BP, IFT70A, REX1BD, TMT1B, ZNF821, SNUPN, TAMM41, MCM5, SLC20A2, NPHP3, STON2, ZDHHC9, CTU2,
TNFSF12, GCLC, C19orf25, MAST1, POLR1G, APOBEC3B, AKAP19, TUBB4B, TNFAIP3, MRPS35, COG5, WDTC1, COQ9, LAMA1, TEFM, HNRNPH3, TNNC2, SPG7, THADA, ZNF142, SDHAF1, ATP6V1H, CUX1, FCRLB, ZHX3,
SLC24A4, GCSAML, LYPD5, IFFO2, SPHK2, WDR82, SUB1, RPL3L, CD99, CINP, IL15RA, BCL3, SART1, TIAM2, MARCHF3, DRAM1, ERBB4, FOXA3, PRIM1, EFNA1, ZER1, PFKL, SH2D3C, USP2, VOPP1,
AREL1, MFGE8, ANKRD13B, RNF34, RCOR1, LRP1, UNC5B, PSMB7, VPS9D1, PRSS16, EDC4, SPMIP4, APEX1, INTS11, MARCHF2, TBC1D13, TMEM97, REXO5, CRLF1, CENPE, C11orf96, ACE, DEDD2, MGRN1, FCHO1,
PPP1R14C, TMEM144, GNAQ, NDUFS4, INO80B, STING1, SLC1A3, PKIG, FRRS1, SELPLG, USP21, POLD3, CACNB1, ROM1, VEZF1, CTDSPL, RAB3IL1, ZSCAN25, ZNF839, LTK, RNF149, HSF1, LPXN, USP35, HACD4,
ZMIZ2, POP1, CTPS1, TSNAX-DISC1, RAX, NDUFA6, CYP46A1, UBE3C, ZDHHC18, PABPC1L, CFAP221, F12, LMNTD2, ZNF391, SSBP2, RAG1, GAPDH, ARSG, GCNT2, SAE1, GDI1, HACD3, HERPUD2, TTC3, TBX6,
TYK2, RFPL2, FANK1, PREP, UBE2S, SUSD3, MEN1, PPP1R9A, UNC5C, TMEM233, OMA1, CETN1, RASSF2, CASP7, PTS, KIRREL1, CST9, ADGRG3, SLCO4C1, KCNH5, SAAL1, SDC1, LIPN, OSER1, COL17A1,
EIF4G3, ARHGDIG, PIGBOS1, CHCHD4, ITGB8, TOP1, MCUB, GABPB1, VLDLR, GUCY1B1, AP4B1, APPBP2, SERPINB1, SNX1, UST, PTK2B, MZF1, ABTB1, KIAA0753, ISY1, ASPM, CCDC77, CTH, SCN4B, AGPS,
HMG20A, NUDCD3, LIN54, BBC3, PLAUR, ODF2L, ATG5, EXOC3L4, RAB20, GPR107, ZNF561, SCUBE3, OLFM2, CGAS, TFB1M, STRADB, COA8, LRRC24, RBM10, KLF16, ZNF398, ATP2B4, NKAIN1, PYGL, SLC9D1,
PHETA1, TMED3, SIX5, PPP1R18, SNX21, LMTK2, FHOD1, RC3H1, PIGT, GCC1, MKNK2, STAT5A, COL27A1, VPS18, DNAJC30, KCNJ2, MICU3, PPIL6, STC2, RPL34, ENPP1, POLR2C, PATJ, ATP6V0E2, RBFOX2,
PIF1, METTL22, DENND1A, SLFN12L, PEX10, DBNL, ADCY4, GAREM2, C19orf44, TOMM34, SLC34A1, ETFB, CYB5D2, SOX18, C16orf46, CEMIP, PSMA5, CD24, TOM1, VPS37B, TRUB2, EFCAB11, SLC25A40, H2AC25, TMEM116,
GSR, RND1, BAIAP2L1, STYK1, CXCL1, TRUB1, MRRF, TRAJ33, ACTR3C, FGR, PAAT, PON2, EIF1AX, LBR, KCNH3, UBL7, CCDC32, HP1BP3, ACKR5, FSD1L, CDC42BPG, ERFL, TLN2, SPICE1, ZC3H12A,
BTAF1, CMTR2, ARHGAP18, FZD4, HYAL3, IFI30, IFNAR1, CTTNBP2, RNF43, CCDC38, DCAF12, CPOX, GALE, ATP5MC2, LIME1, ZNF439, ELMO3, MXI1, UBA1, ATG9A, PSMD14, DYNC1I2, SNAP23, CAMTA2, ISCA1,
COMMD6, MTCL2, OBI1, SGO2, STXBP3, EIF2B4, ITGB3BP, CIROZ, TMEM37, HECW2, STPG2, RPL18, FBXW8, MAN2B1, SLC35A5, PNPO, DYNC2LI1, METTL18, SLC25A11, PTPN7, RAB13, IFT172, DMC1, SLC27A3, POFUT1,
WIPI2, IGLV3-19, AMIGO3, FADS2, SELENOI, PGBD2, RPL39L, CNGA1, UAP1, PPP4R3B, ZCCHC9, EMC6, CECR2, SERF2, CCDC194, KAT7, ATP9B, S100PBP, STX4, DSG2, NUP155, FBXL2, ZNF12, TSPAN13, PDCD6,
GPR12, CYRIB, RNGTT, BUB1, PTPRS, DNAH2, SLC25A4, CIZ1, TNFRSF10D, NMRAL1, NCK2, TSC22D3, MYCN, CEACAM21, ARL2BP, ORMDL2, MAPK3, DYNLT2, PAM16, TAF1D, DHX38, DNAAF19, WIPF3, ARHGEF11, LATS2,
YIPF2, TAF10, SLC9A6, GNB1L, NHLRC1, TSFM, CAB39, GINS4, GAPVD1, HEY2, TYW5, ZNF420, CPM, PPP1R12B, RAD21, TBK1, GPSM3, ZNF169, TMC8, DLAT, HPS6, DCHS2, PCYT1A, LRRC45, SPACA6,
EME1, SPAG4, TBC1D22B, SLC33A1, ALMS1, SCAMP5, IFT25, COA6, CIRSR, NOTCH3, AGO2, ING4, CLK2, SHPK, PXMP4, PFKM, CFAP298-TCP10L, CNIH3, PRRC1, SHBG, RAVER2, RPH3AL, SPON2, CDCA8, JARID2,
SPAG16, RPUSD2, PROKR1, MYRF, TTBK2, EVC, APLP2, SMAD6, CD9, ZNF7, ZFP91, PATZ1, TMEM108, CENPB, GNAI2, DHX15, PRPF18, VAMP4, SDHD, CLDN7, MRPL2, FAM161A, RFFL, WDR83, CD248,
DEPDC7, UQCC6, LUZP1, ZFP37, GSTM3, TSC22D1, GPR173, NDUFAF4, ALOX5AP, FAT1, LSG1, SLC25A15, KCNIP3, MEX3C, DNTTIP1, BBX, NT5C3A, FTCDNL1, PARP4, PTPA, ZYX, CROCC, MROH5, SPACA9, TMEM181,
CCDC112, SREK1IP1, HSD17B14, BAIAP2, SLC35B2, RFXAP, ZBED11, USP7, LRFN3, HACL2, CALM1, TRAPPC13, MISO1, CABIN1, EPB41L5, RECQL5, ALKBH3, CAMLG, NPTXR, IFT140, MTSS2, DAP, COG4, MED13, BET1L,
MGST2, STX16-NPEPL1, MARCHF5, NME9, FBXO30, LIMK2, NENF, EIF4G2, FRMD8, ZNF623, PACSIN1, CFAP206, HARS2, HAGH, EPS15L1, COL1A1, HEXIM2, BRI3, UPK3B, AGTRAP, ELMO1, SNX17, HSDL2, SPA17, N4BP3,
RIOK2, ZNF212, UBE2B, COPG2, ABHD18, KHDRBS1, COPB2, MRPL58, CCDC24, RWDD4, EZH2, ATF7, GDF5, SYTL1, NDUFC2, B3GNT8, PPA2, EIF4ENIF1, MAP3K6, BCAT1, MPZL2, LRCH3, VEZT, NUDT5, HIGD2A,
MFHAS1, IKZF2, GATC, GPNMB, OSBPL9, JAZF1, MED18, ARL14EPL, SLC4A3, ATXN10, LOC100505841, PCBP4, SLC25A20, EPC1, RITA1, PHF20L1, MAGOHB, CTDSPL2, AJUBA, ZNF740, SETD2, PHKG2, TMCO6, GNAO1, STON1,
ALDH18A1, CELF1, PIGP, DDX23, ZHX1, PIK3R3, EFNB1, SIGMAR1, NDUFC2-KCTD14, DDB2, GAD1, CCDC47, STRADA, SGMS2, RPL35, DTD1, HSPBAP1, RMND1, TMEFF1, CEP15, RAP2C, RDX, PHKA2, SHISAL1, AANAT,
ADAT3, ALG12, FANCD2, MAP4K2, CEBPG, CTPS2, FBXO24, STAMBP, ANKRD13D, CDC27, TAF5, SLC5A6, SPEG, TOMM40, JAK1, LETMD1, SLBP, PLTP, EPHB6, FOXK2, NBEA, ENTPD2, CAPS2, WDR13, GPAA1,
HUNK, PLAAT3, ZNF511, TRMT10B, EFCAB13, CEP126, PURG, FEN1, RAB37, CISD2, PIKFYVE, CHP1, ODC1, FKBP9, NAB1, KAT6B, C1QC, AMZ2, DCBLD1, EIF2AK1, ZNF709, LDHD, RGL1, EVPL, KCNK5,
KCP, CTF1, DNMT3A, GRIN2D, LLPH, NKX2-3, NFIL3, PITPNM1, IFT38, SMIM15, H2BC5, FBXL8, BORCS5, RAB7B, CLMB, PPP1R11, YIPF5, FKBP4, NDE1, INSIG2, WDR77, FNBP1L, ZC3H7B, PLCD1, ITPA,
POLR2E, INTS13, SCN5A, SERINC5, PARP3, ERH, TUSC1, RCE1, NAP1L1, ELOVL7, TIPARP, CNTNAP2, VILL, SSC4D, B4GAT1, TLDC2, WDR35, DUSP3, ARL5B, MTUS2, CRY2, TBC1D30, GRHL3, EEIG1, CNOT1,
KIAA0040, LDAH, GPR146, ASMTL, PACS2, REEP3, CXXC1, WEE1, B4GALT4, NRDE2, ATP6V1G2, KMT5C, INO80C, CLDN15, LAMC1, XYLB, TTC23, ZNF891, DIPK1B, NOVA2, DNPEP, SERHL2, UBR2, TMEM171, FKBP3,
NUDT17, MPRIP, MTMR7, SAMD4A, ZBTB9, MRPL20, NADSYN1, PIGA, FLYWCH1, IBA57, HADHA, CSNK1G1, SCAF8, ARHGAP17, CDH1, MAN1C1, MIPOL1, MPDU1, FAAP24, POM121, TICAM1, GLDC, TRPM7, PIGB, VARS1,
SKIC8, ZNF613, MAOA, ATP6V0E1, GTF3C2, TSPYL5, TTLL9, SF3B5, PIN1, SPESP1, TOMM22, SPATS2L, H2BC3, CCSAP, MPHOSPH8, PDSS1, ZNF785, TET3, LRRN2, LARP7, UBIAD1, MCU, DDX5, ZNF221, IL17RD,
HSPA1B, DAZAP2, IL10RA, GAL3ST4, HEBP1, NOC2L, ACAD9, SLC16A13, LRRFIP2, MC5R, SELENOS, ZNF219, ASAH1, RAB8A, ZNF281, CHMP1A, GDF15, NUMA1, CLCF1, KLHL20, VPS53, AHDC1, NDUFB8, CSPG4, GPRC5B,
BLVRB, MORF4L2, DCAF15, NLK, GPD1L, FBXL18, MRPL46, FAM20C, ATRIP, RNF170, KCNC1, NCAM1, RAPGEF2, DDX3X, LPAR2, VPS26B, HOXC10, NFKB2, ZNF518A, RGS7, ADAMTS10, FZR1, MCF2L2, TMEM125, ZNF781,
KLK2, PEX16, LENEP, GTF3A, SLC31A1, DMPK, EPG5, PDXK, IGF2BP3, HLA-DQA1, PITHD1, TTC21B, PLA2G4F, DNAJC10, FMO5, UBE2O, F11R, CCT7, ZNF546, TUBGCP2, MICOS13, PNRC1, DENND4C, ZNF875, GEMIN5,
PLSCR2, OARD1, SPDYC, CDC50A, CEP120, NUCKS1, HOXC4, CXADR, PET100, SLC66A1, SLFN5, MBD3, ACVR1, PRDM15, ACOT7, LRRTM4, SENP6, IMPDH2, FEM1A, IFTAP, CATSPERQ, SFXN3, ABI2, SH3RF2, EIF3J,
COPS7A, ARHGAP29, INPP5F, DAGLA, CCNI, SENP1, ABLIM1, RNF220, ZSCAN10, MBD5, SERAC1, TNS2, KIF16B, RNASE8, IGFL4, H2BC11, TIMM44, INTS4, DYNC1LI2, FHIP2A, LMNA, ABLIM3, TNS4, FLT1, THBS1,
RPS6, CTSH, PPFIA4, ALDOC, CMIP, AZI2, EWSR1, RPS18, ARAP3, RAB26, MSL2, SLC67A2, ELAVL2, TRIM39, ARSA, MYO1F, TMEM167A, MYDGF, NUMBL, UBA3, ARL6, F2R, MYO10, CDKN2AIP, THSD1,
AIRIM, ARID4A, ZNF319, FTSJ3, ZNF576, LSM5, CDK11B, DSTN, PLK2, MBOAT1, BLOC1S3, CERS1, KDM2A, GSDMD, FKBP2, PALM2AKAP2, NF2, SLC27A4, VAC14, DENND3, TIRAP, SLC6A12, ZNF226, NCBP1, SNCG,
TASOR, BRMS1, CERS4, LYPD3, USP3, SLC25A25, TUBA1B, INTS15, RHEX, KCTD2, ESS2, ANO7, AKAP9, UCK1, PRMT2IP, ZNF841, PERP, ZFAND6, GLRX3, DES, EDF1, PRR19, COCH, ZMYND8, PCNP,
MPG, SDR16C5, MUC1, DVL1, GIMAP8, UCK2, CNOT2, ANKRD29, FIP1L1, EMILIN2, TREX2, RDH10, ZNF586, CCL26, PLAGL2, ZNF606, CILK1, LTBP1, MSMP, PLEKHM1, CDK16, HIF1AN, CDH15, FAM222A, SRSF1,
TMEM130, SLC39A8, COG7, NXPE3, DGCR6L, FAM76B, UBE3D, CHERP, ADAMTS6, TTC9C, CALHM3, MDGA1, RECQL, MRPL54, RARA, CYTH1, EAF1, ARGLU1, AP5S1, YWHAB, ARHGAP24, LRATD2, PVR, PLXDC2, SAXO2,
DROSHA, LPCAT2, ADCK5, GTF2F1, CDC37, KCNJ11, GTF2H1, NCS1, SOWAHC, SSBP1, APOOL, BAG1, BRWD1, ATP6AP1, FAM221A, ZKSCAN4, GRK2, PTBP3, SEC11C, PRMT1, QPRT, EPHA2, PGK1, WDR12, G6PD,
SERINC4, MZT2B, PPCS, C22orf39, ZNF570, YWHAE, C2orf69, MSN, GRWD1, ENO3, MCIDAS, TBCE, RBM39, NRSN2, CCNG1, ECI2, BLZF1, MAFB, H2AZ1, SLC35D1, CCDC34, NUP88, NOP53, TTL, SPNS1,
ZBTB25, SPO11, SYT1, UNC45A, CXCL16, RBM3, ZNF829, SFTPA2, RAET1E, MRPS18C, RPAIN, C1QTNF6, MPP2, IKBIP, PEX13, RPS6KL1, TUBA1C, MYO1G, RAD9A, MELTF, NTF3, GPR180, TSPAN4, UBAC1, LLGL2,
TRGV9, MAGED1, SYTL2, IFI27, NIT1, PTP4A1, KRR1, BHLHE41, MCCC2, CCNP, RNF141, CLCN3, ADPGK, LRRC74B, BRWD3, GATM, CGRRF1, VMP1, LYSMD1, HBQ1, CDH24, CHSY1, SEC24D, CFAP97D1, KIF5C,
CFL2, SBK1, ZNF514, RNF225, CCNY, DDOST, GPR157, SECTM1, MTMR10, DDA1, PITRM1, UQCR11, SEZ6L2, CDK12, APLNR, GIPR, WNT2B, PRPF40A, SLC30A6, ZNF568, PCMT1, SKOR1, PTGER4, ZNF585A, GGCX,
CYTH2, BFAR, LITAF, DUSP12, MAOB, ACADSB, NR2F1, FGD3, RTTN
